microRNA set: G Protein Signaling Pathways
Species: Mus musculus
Database: miEAA, miRPathDB WikiPathways mature

microRNAs (7):
mmu-miR-7068-3p, mmu-miR-879-3p, mmu-miR-3098-3p, mmu-miR-7023-3p, mmu-miR-7018-3p, mmu-miR-143-3p, mmu-miR-133a-3p
